# GO0031369 translation initiation factor binding

Organism: Mus musculus
Source: miEAA, miRWalk GO mature

microRNAs (13):
mmu-let-7a-5p, mmu-miR-758-3p, mmu-miR-149-5p, mmu-miR-223-3p, mmu-miR-541-5p, mmu-miR-26a-5p, mmu-miR-23b-3p, mmu-miR-125b-5p, mmu-miR-181a-5p, mmu-miR-23a-3p, mmu-miR-297a-5p, mmu-miR-19b-3p, mmu-let-7c-5p
